autosomal dominant nonsyndromic deafness 65
Mus musculus, Alliance of Genome Resources disease annotations

An autosomal dominant nonsyndromic deafness that has material basis in mutation in the TBC1D24 gene on chromosome 16p13.

Identifier: DOID:0110586
Synonyms: AUTOSOMAL DOMINANT NONSYNDROMIC HEARING LOSS 65
Parent terms: is a autosomal dominant nonsyndromic deafness; is a Deafness
Evidence codes: IEA electronic annotation; TAS traceable author statement

Associated genes (1):
- Tbc1d24 (TBC1 domain family, member 24): implicated via orthology, IEA based on TBC1D24 (Hsa)

Shown not to apply (1):
- Tbc1d24 : not implicated, TAS (Tbc1d24<em4Tbf>) PMID:32987832
